areas
Homo sapiens, Harmonizome dataset GeneRIF Biological Term Annotations

Set type: biological term
Association: gene-biological term associations from literature-supported statements describing functions of genes
Measurement: association by literature curation

Genes (272):
PTGS2, DEFB103B, CNR1, PCNA, SOD3, KCNH2, IL18, APPL1, BMP2, IGF1R, TPO, SCN10A, IL23A, FLG, GRIN2B, PTTG1, AQP4, COMT, TNFSF13B, GDF5, MMP2, MMP9, VIM, CD40LG, MCM2,
RUNX2, CHRD, MMP7, CPT1A, RELN, CTSG, SMARCB1, PCSK1N, TNFRSF13C, OLIG2, DTNBP1, PRNP, HTR2A, EBI3, ESR1, COL1A1, MSI1, ADAMTS8, CTSC, IL27, ALOX12, IKBKB, CLDN4, BRCA2, SCN5A,
CD1A, CD36, RAC2, SPON1, UROD, CHIT1, KDR, SLC6A1, CD68, TNFSF12, TRPV6, WIPF1, DAOA, GNAS, GRIN2A, BCL2, LGALS8, SFTPA1, TERT, RPS6, CHRNA7, EPOR, CXCR4, ANXA2, CLEC7A,
HRH3, PREX1, TPH2, COL3A1, NRG1, IL17A, SLPI, PSEN1, S1PR2, ABCB1, BAX, BRAF, CCL2, ELANE, LRRK2, COL13A1, SLC6A3, TIMP2, ADA2, HSPB8, SNCB, EDN2, UCP1, BMP4, AGER,
CCR2, ADIPOQ, MME, ZNF804A, UNC5B, JAG1, FKBP1A, CXCR2, CD81, VEGFA, ADAMTS4, MMP8, C1QBP, TNFRSF17, ANGPT2, CD74, ICAM1, PDGFRA, TP53, SOX2, GPR61, TGFB1, GJA1, CD83, VIP,
LAMP3, DRD2, GNAL, NKX2-1, TEK, FGB, BCL2L11, GPR85, RLN3, SCNN1B, IHH, HIF1A, MTOR, SLC4A1, FGF10, HLA-C, PDE8B, TRPV4, FGF2, HSPB1, LPA, CHI3L1, MC1R, S1PR3, FSCN1,
TIE1, PDHA1, ANTXR1, KRT19, HTR2C, GAD1, IL1B, TAL1, FASLG, FCGR2C, FADD, MAML2, KCNJ6, IFNG, KRAS, PLIN2, CXCL8, HLA-B, GRID1, TNFSF13, DIO2, FCGR2A, CXCL1, IGF2, RET,
CDH1, CYP2D6, ADRB3, TGFBR2, CCL21, SFTPC, ACVRL1, SLC5A5, SLC6A4, BCL2L1, AR, IL1RN, HBB, TNFRSF12A, CXCL12, MAPT, AQP1, ESX1, GJB2, MMP10, HABP2, LGALS3, DRD4, TNFSF15, FUS,
MUC5AC, DAB2, EPO, ESR2, IFNGR2, GLB1, HBA1, INSL4, FAAH, FAS, NGFR, CCR7, CD1D, ADAM8, NES, SIRT1, IGSF8, FOXP2, S1PR1, TIMP1, CEACAM5, GRIN1, APOE, LGALS1, TNF,
NOS3, CD34, MBL2, CALML3, RILP, CERK, FOS, SRA1, HTT, SNAP25, TOR1A, NOG, FLT3, TREML4, EGFR, SNCA, DSG3, CXCL13, GLP1R, IL6, CHRM3, GRN, GSTT1, TTR, S100A1,
BRCA1, MMP26, SLC22A5, COCH, CX3CR1, TG, BAG3, AKT1, RAB7A, CP, EMX2, SLC16A2, CTNNB1, SOD1, CX3CL1, TGIF1, CXCR3, MUC1, PARK7, CCL19, FOSB, IL15
